Gene set: GOBP_NEGATIVE_REGULATION_OF_SYNAPTIC_TRANSMISSION_GLUTAMATERGIC
Species: Homo sapiens
Database: MSigDB 2026.2.Hs, GO biological process
Description: negative regulation of synaptic transmission, glutamatergic
Exact source: GO:0051967

Members (9):
GRIK2, PRKN, DRD3, DRD2, GRIK3, ADORA1, HTR2A, ATAD1, MDGA2
